Organism: Xenopus tropicalis
Source: Gene Ontology annotations
Aspect: biological process
Evidence codes: IBA biological aspect of ancestor

Genes annotated directly: involved in, IBA (11):
- myl4 (myosin light chain 4)
- tnni1 (troponin I1, slow skeletal type)
- tnni1.2 (troponin I type 1 (skeletal, slow), gene 2)
- csrp3 (cysteine and glycine rich protein 3)
- tnni2 (troponin I2, fast skeletal type)
- tnni3 (troponin I3, cardiac type)
- myl3 (myosin light chain 3)
- myl2 (myosin light chain 2)
- LOC100485637 (myosin-7)
- tcap (titin-cap)
- tnnt2 (troponin T2, cardiac type)

Further genes annotated to more specific terms (13):
kcne1 LOC100496654 scn1a scn1b scn2a scn2b scn3a scn3b scn4a scn4b scn5a scn8a snta1

GO term: cardiac muscle contraction
Muscle contraction of cardiac muscle tissue.
Identifier: GO:0060048
Synonyms: heart muscle contraction
Parent terms: is a striated muscle contraction; part of heart contraction
Child terms with annotated genes: cardiac muscle cell contraction (13)
